Organism: Mus musculus
Source: miEAA, miRTarBase mature

microRNAs (2):
mmu-miR-7b-5p mmu-miR-26a-5p

microRNA set: Gm15800
